Organism: Mus musculus
Source: miEAA, NPInter mature

microRNAs (2):
mmu-miR-182-5p mmu-miR-96-5p

microRNA set: Zer1
